extracellular vesicle
Xenopus tropicalis, Gene Ontology annotations

Any vesicle that is part of the extracellular region.

Identifier: GO:1903561
Parent terms: is a vesicle; is a extracellular membrane-bounded organelle
Child terms with annotated genes: extracellular exosome (7); prominosome (3)
Aspect: cellular component
Evidence codes: IBA biological aspect of ancestor; IEA electronic annotation

Genes annotated directly (1):
- phospho1 (phosphatase, orphan 1): located in, IEA

Genes annotated directly: is active in, IBA (4):
apoa1, apoa4, apoa5, apoe

Further genes annotated to more specific terms (10):
abcb6, cd9, gprc5a, gprc5b, gprc5cl1, gprc5cl2, nsun2, prom1, prom2, prom3
